# AKT2 (AKT serine/threonine kinase 2)

Organism: Homo sapiens
Source: KEA3, ARCHS4.coexp library
Content: genes co-expressed with the kinase across public RNA-seq samples

Co-expressed genes (300):
ABCC1, ABHD17A, ACIN1, ACTN4, AKT1, AKT1S1, ANAPC2, ANKRD52, AP2B1, APH1A, ARFGAP1, ARHGEF11, ASXL1, ATN1, ATP2A2, ATXN2L, ATXN7L3, BAG6, BAZ2A, BCL9L, BLTP2, BRD2, BTBD2, CAPN15, CAPNS1,
CARM1, CCAR2, CD151, CDC42BPB, CENPB, CHD3, CHMP4B, CIZ1, CLASRP, CLCN7, CLUH, CMTR1, CNOT3, COL18A1, CPSF1, CPSF7, CSNK1D, CSNK1G2, CTDNEP1, CUEDC1, DAZAP1, DCAF15, DDX11, DDX54, DHX37,
DLST, DNM2, DRAP1, DUS1L, DVL1, DVL3, DYRK1B, E2F1, EEF2, EHBP1L1, EIF3B, EIF4G1, EIF4G2, EML3, EPN1, ERF, ERGIC1, EXOC7, FBL, FBRS, FBRSL1, FBXL19, FBXO17, FBXO27, FUS,
G6PD, GANAB, GCN1, GIGYF1, GLYR1, GNA12, GNB1, GNB2, GRINA, GRK2, GSK3A, GTF3C1, HCFC1, HDAC7, HDGF, HDLBP, HIRA, HNRNPL, HNRNPUL1, HNRNPUL2, HNRNPUL2-BSCL2, HOXC13, HUWE1, IGF2R, ILF3,
INCENP, INF2, INO80E, INPPL1, INTS1, IPO7, IRAK1, IRF2BP1, ISY1-RAB43, ITPR3, KDM5C, KHSRP, KIF1C, KIFC1, KLF16, KMT2B, KMT2D, KPNB1, LARP1, LDB1, LEMD2, LENG8, LMNB2, LRP3, LRP5,
LSM14B, LZTS2, MAFK, MAP2K2, MAP2K7, MAP3K10, MAP3K11, MAP7D1, MARK2, MAST2, MAVS, MAZ, MBD3, MED25, MED29, MFGE8, MFN2, MGAT4B, MINK1, MKNK2, MLLT1, MLLT6, MLXIP, MOGS, MPRIP,
MTA1, MTA2, MYBBP1A, MYH9, MYO1C, NACC1, NCLN, NCOR2, NDOR1, NDST1, NELFB, NEURL4, NFE2L1, NOC2L, NOP9, NPLOC4, NUMA1, NUP210, OGDH, OGFR, PACS1, PAF1, PAK4, PBX2, PCNX3,
PHRF1, PIEZO1, PKD1P1, PKN1, PLCG1, PLEKHG2, PLXNB2, PNPLA2, POFUT1, POLE, POLR2A, POM121, PPP1R12C, PPP1R9B, PPP6R1, PRKACA, PRKCSH, PRPF8, PRR12, PRRC2A, PRRC2B, PSMC4, PSMD3, PTPA, PTPN23,
PXN, RAB1B, RAB35, RABL6, RAD23B, RAI1, RANGAP1, RAPGEF1, RAVER1, REPIN1, RERE, REXO1, RHPN2, RNF187, RNF44, RPS16, RPS6KA4, RPTOR, RXRA, SAMD4B, SART1, SBF1, SBNO2, SCAF1, SCRIB,
SDF4, SEC16A, SEMA4B, SEPTIN9, SETD1A, SETD1B, SF1, SF3A1, SF3A2, SH3BP5L, SKI, SLC12A7, SLC2A4RG, SLC38A10, SLC4A2, SMAD3, SMG5, SNRNP70, SRCAP, SREBF1, SRRM2, SRRT, STK11, STRN4, SUPT5H,
SUPT6H, SYMPK, SZRD1, TAF15, TAOK2, TBC1D10B, TBC1D9B, TCF3, THOP1, TIMM50, TLE5, TLN1, TM9SF4, TMEM259, TNRC18, TNS3, TRAF7, TRIM28, TRRAP, U2AF2, UBA1, UBE2M, UBE2S, UBE2Z, UBE3C,
UBTF, ULK1, UPF1, USF2, USP19, VARS1, VARS2, VWA1, WASH5P, WDTC1, WIZ, XAB2, YKT6, ZBTB7B, ZC3H7B, ZDHHC5, ZDHHC8, ZMIZ2, ZNF316, ZNF512B, ZNF598, ZNF768, ZNF787, ZNF865, ZSWIM8
